Gene set: transforming growth factor beta receptor binding (GO:0005160)
Species: Danio rerio
Database: FishEnrichr library GO Molecular Function 2018
Set type: genes annotated to a Gene Ontology molecular function

Genes (48):
- mstna (myostatin a)
- gdf6a (growth differentiation factor 6a)
- inha (inhibin subunit alpha)
- inhbb (inhibin subunit beta B)
- bmp7b (bone morphogenetic protein 7b)
- admp (anti-dorsalizing morphogenic protein)
- LOC100331938
- acvr2aa (activin A receptor type 2Aa)
- bmp16 (bone morphogenetic protein 16)
- LOC100329520 (inhibin beta B chain)
- tgfb1b (transforming growth factor, beta 1b)
- inhbaa (inhibin subunit beta Aa)
- acvr2ba (activin A receptor type 2Ba)
- lft2 (lefty2)
- gdf2 (growth differentiation factor 2)
- bmp5 (bone morphogenetic protein 5)
- ndr2 (nodal-related 2)
- gdf11 (growth differentiation factor 11)
- gdf10b (growth differentiation factor 10b)
- LOC100332902
- acvr2ab (activin A receptor type 2Ab)
- gdf10a (growth differentiation factor 10a)
- bmp8a (bone morphogenetic protein 8a)
- gdf9 (growth differentiation factor 9)
- bmp2b (bone morphogenetic protein 2b)
- tgfbr2b (transforming growth factor beta receptor 2b)
- LOC101885590 (bone morphogenetic protein 7)
- tgfb3 (transforming growth factor, beta 3)
- bmp10 (bone morphogenetic protein 10)
- bmp15 (bone morphogenetic protein 15)
- ndr1 (nodal-related 1)
- gdf5 (growth differentiation factor 5)
- gdf3 (growth differentiation factor 3)
- tgfb5 (transforming growth factor, beta 5)
- mstnb (myostatin b)
- bmp4 (bone morphogenetic protein 4)
- bmp2a (bone morphogenetic protein 2a)
- si:dkey-101k6
- tgfb2 (transforming growth factor, beta 2)
- bmp7a (bone morphogenetic protein 7a)
- gdf7 (growth differentiation factor 7)
- bmp6 (bone morphogenetic protein 6)
- spaw (southpaw)
- inhbab (inhibin subunit beta Ab)
- gdf6b (growth differentiation factor 6b)
- bmp3 (bone morphogenetic protein 3)
- lft1 (lefty1)
- tgfb1a (transforming growth factor, beta 1a)
